GO term: positive regulation of cardiac muscle fiber development
Species: Canis lupus familiaris
Database: Gene Ontology annotations
Description: Any process that activates, maintains or increases the frequency, rate or extent of cardiac muscle fiber development.
Identifier: GO:0055020
Synonyms: positive regulation of cardiac muscle fibre development; positive regulation of heart muscle fiber development; up regulation of cardiac muscle fiber development; up-regulation of cardiac muscle fiber development; upregulation of cardiac muscle fiber development
Parent terms: is a positive regulation of cell development; is a regulation of cardiac muscle fiber development; is a positive regulation of cardiac muscle cell differentiation
Regulates: positively regulates cardiac muscle cell development
Aspect: biological process
Evidence codes: IEA electronic annotation

Genes annotated directly (1):
- BMP4 (bone morphogenetic protein 4): involved in, IEA
